# difficulty

Organism: Homo sapiens
Source: Harmonizome dataset GeneRIF Biological Term Annotations
Set type: biological term
Association: gene-biological term associations from literature-supported statements describing functions of genes
Measurement: association by literature curation

Genes (15):
RGS9BP, COMT, PAX6, DOK7, ANKK1, RGS9, CHRNA3, FMR1, MME, MMP1, CD274, TPH2, APP, DRD2, IL4
